SP4 (Sp4 transcription factor)
Homo sapiens, DoRothEA

Confidence scale: A (highest, curated) to E (lowest, predicted from motifs or co-expression)

Confidence C, positive mode of regulation (60):
- APOE (apolipoprotein E)
- ASAH1 (N-acylsphingosine amidohydrolase 1)
- ATP8B3 (ATPase phospholipid transporting 8B3)
- BAZ2B (bromodomain adjacent to zinc finger domain 2B)
- BICRAL (BICRA like chromatin remodeling complex associated protein)
- CCND1 (cyclin D1)
- CDC42EP4 (CDC42 effector protein 4)
- CFL1 (cofilin 1)
- DDX54 (DEAD-box helicase 54)
- DLC1 (DLC1 Rho GTPase activating protein)
- ERBB2 (erb-b2 receptor tyrosine kinase 2)
- FCHO1 (FCH and mu domain containing endocytic adaptor 1)
- GPR137 (G protein-coupled receptor 137)
- GTF2A1 (general transcription factor IIA subunit 1)
- HNRNPA3 (heterogeneous nuclear ribonucleoprotein A3)
- HYOU1 (hypoxia up-regulated 1)
- ILF3 (interleukin enhancer binding factor 3)
- JADE1 (jade family PHD finger 1)
- KANSL1 (KAT8 regulatory NSL complex subunit 1)
- KCNC3 (potassium voltage-gated channel subfamily C member 3)
- KCNIP2 (potassium voltage-gated channel interacting protein 2)
- KDR (kinase insert domain receptor)
- LTBP4 (latent transforming growth factor beta binding protein 4)
- MAD2L2 (mitotic arrest deficient 2 like 2)
- MAN2A1 (mannosidase alpha class 2A member 1)
- MAT2B (methionine adenosyltransferase 2 non-catalytic beta subunit)
- MGA (MAX dimerization protein MGA)
- MUS81 (MUS81 structure-specific endonuclease subunit)
- MXI1 (MAX interactor 1, dimerization protein)
- MYADM (myeloid associated differentiation marker)
- NECTIN2 (nectin cell adhesion molecule 2)
- NFYC (nuclear transcription factor Y subunit gamma)
- NMT2 (N-myristoyltransferase 2)
- NR1H2 (nuclear receptor subfamily 1 group H member 2)
- NUDT8 (nudix hydrolase 8)
- ODAD1 (outer dynein arm docking complex subunit 1)
- PCM1 (pericentriolar material 1)
- PDE6B (phosphodiesterase 6B)
- PPFIA3 (PPFI scaffold protein A3)
- PSIP1 (PC4 and SRSF1 interacting protein 1)
- PTPN4 (protein tyrosine phosphatase non-receptor type 4)
- RABEP2 (rabaptin, RAB GTPase binding effector protein 2)
- RERE (arginine-glutamic acid dipeptide repeats)
- RNF38 (ring finger protein 38)
- RTBDN (retbindin)
- SAP130 (Sin3A associated protein 130)
- SEPTIN9 (septin 9)
- SLC12A5 (solute carrier family 12 member 5)
- SLC1A5 (solute carrier family 1 member 5)
- SNX8 (sorting nexin 8)
- SP3 (Sp3 transcription factor)
- SPTBN4 (spectrin beta, non-erythrocytic 4)
- STAG2 (STAG2 cohesin complex component)
- SYDE2 (synapse defective Rho GTPase homolog 2)
- THRA (thyroid hormone receptor alpha)
- TMEM18 (transmembrane protein 18)
- TRPM7 (transient receptor potential cation channel subfamily M member 7)
- TSPAN9 (tetraspanin 9)
- YY1 (YY1 transcription factor)
- ZBTB35 (zinc finger and BTB domain containing 35)
